Transcription factor: TOPORS (TOP1 binding arginine/serine rich protein, E3 ubiquitin ligase)
Species: Homo sapiens
Database: ChEA3 tissue library, cervix
Content: genes co-expressed with the factor in samples of this tissue

Co-expressed genes (300):
ZNF92, LYSMD3, CDC37L1, EXOC5, CGGBP1, QKI, TRAPPC6B, PI4K2B, ARL6, MTMR6, ZNF443, SPRED1, SOCS4, DCUN1D1, SCYL2, COPS8, IMPACT, AP3S1, VEZT, KATNAL1, SP3, SH3YL1, PRIMPOL, CHMP2B, PPP1R12A,
RLIG1, EFR3A, KIF5B, CPNE3, WDFY1, SLC25A46, C18orf54, LIG4, ACTR10, SAR1A, YTHDC1, NAA30, RASA1, ZNF189, PIK3CA, MARCHF7, ALKBH8, TFPI2, RAP2A, ELOVL4, C4orf46, GNB4, PAFAH1B2, KIF3A, STAM2,
FAM3C, CUL2, SPIN1, ARL1, IFT74, SPCS3, PCNP, TBC1D23, STK17A, BCAP29, ABHD13, PPP1CB, KYAT3, PPM1A, TBX18, OSBPL8, CAAP1, SRP54, ZNF260, MCC, UBA6, ACTR3, SS18, JRKL, MOB3B,
SERTAD4, ARSJ, TMTC3, ATG5, AP1AR, TMX3, TRAM1L1, XRN2, DCK, SNX4, NEDD1, SLC66A1LP, GNPDA2, FASTKD2, LYPLA1, ZNF730, SLC26A7, REEP3, RBBP8, SMARCA5, BBS7, MBOAT2, CEP170, AMIGO2, FEM1B,
CAMK2N1, MANEA, SGMS2, ZBTB41, SCOC, RAB18, RAB22A, RBM46, PTBP3, B3GNT2, ZNF658, ZNF518B, TMED7, MZT1, PLAA, B3GALNT1, EVA1A, BTBD10, EPS15, FBXL21P, MAGEE1, HCFC2, NUP54, PSMC6, SH3GLB1,
ADH5, ANKRD50, TEX30, RPL7AP28, CDK17, MICU2, SUCO, SCFD1, PRNP, HMGB1, RPE, ARL5A, BEX2, ARFIP1, DSTN, ARHGAP29, GPR180, POLR3F, HYCC1, ZNF654, CYGB, CCDC8, CAMSAP2, NAA50, ZNF354C,
PTMA, GABPA, KPNA3, RAG1, STEAP1, BBS12, CDC73, UAP1, RASA2, WIF1, ARL4C, NAA20, ARPP19, MATN3, MSANTD3, REST, FOXN2, SLC26A2, NCK1, TRPC1, PTHLH, FGF5, ZNF148, LDAH, ASAP2,
MINDY3, BEX1, TRNP1, CTD-2623N2.3, PALM2AKAP2, PFN2, PHACTR2, METTL14, CASP3, STYX, RP11-140L24.4, RPSAP52, ZNF625-ZNF20, NCKAP1, TAF1B, SLFN5, B3GNT5, C1GALT1, PITPNB, FAR1, PCDHAC1, KLHL9, RWDD4, STEAP1B, ZNF658B,
FAM3C2P, STRN3, CMPK1, LRRC40, AP5M1, GNG12, RBBP9, BCLAF1, ELAVL2, ANAPC13, DCBLD2, ZNF146, EIF5A2, CD2AP, HERC3, PCDHA11, MAP4K4, CDC42, ABI1, DENR, INSYN2B, RP11-761N21.2, EMB, VPS4B, UFM1,
ZNF542P, RMI1, TRUB1, RECQL, FPGT, EFNB2, IFIT5, INHBA, TIPRL, RNF38, CARNMT1, GNAQ, CLOCK, SGO2, ZNF878, RP11-478C6.6, BIVM-ERCC5, MMD, CALM2, UTP23, RAB38, TRIM60P18, BBS10, UGCG, BNIP3P17,
ZNF670, HSPE1P3, ELK3, DNAJB14, NCBP2, HSPA13, MSANTD4, GSTCD, SIKE1, RAP1GDS1, UBLCP1, RADX, CUL5, ZNF726, ZFP91, MLF1, CAV2, CRNKL1, CLDN12, ATP13A3, VEGFC, LNX2, PPP1R14C, COMMD2, NRIP1,
OXR1, VN1R83P, NTM, ATP2C1, RPS26P4, NDFIP2, SQOR, UBE2K, ZBED2, PCNPP3, MOCS2, PAQR3, COL22A1, DYNC1I2, RSPO4, GOLT1B, SNX6, SYPL1, YES1, CFAP97, NUP50, ZNF879, RAB10, PPFIBP1, BNC1
